Relations of Homo sapiens PSRC1 in curated interaction databases, through Pathway Commons

PSRC1 interacts with AKT1 (BioGRID) [PMID 34941261]; APEX1 (BioGRID) [PMID 28986522]; APP (BioGRID) [PMID 21244100, 21832049]; ASB7 (BioGRID) [PMID 27697924]; ATF1 (BioGRID) [PMID 28514442]; ATXN3 (IntAct/BioGRID) [PMID 26496610]; AURKA (BioGRID) [PMID 21473853, 22939629]; CDK1 (BioGRID) [PMID 21473853]; CDKN2AIPNL (IntAct/BioGRID) [PMID 26496610]; DCTN1 (BioGRID) [PMID 34079125]; DDX39A (BioGRID) [PMID 32393512]; FUS (IntAct/BioGRID) [PMID 28514442]; HNF4A (BIND) [PMID 14988562]; IGBP1 (BioGRID) [PMID 22939629]; KIF22 (IntAct/BioGRID) [PMID 26496610]; MAPRE1 (BioGRID) [PMID 34079125, 35271311]; MAPRE3 (IntAct/BioGRID) [PMID 32296183, 34079125]; PLK1 (BioGRID) [PMID 21473853]; PRDX5 (BioGRID) [PMID 22939629]; PRMT2 (IntAct/BioGRID) [PMID 26186194, 28514442, 33961781]; PSME1 (BioGRID) [PMID 22939629]; PTMA (BioGRID) [PMID 22939629]; RECQL4 (BioGRID) [PMID 34921745]; REEP5 (IntAct/BioGRID) [PMID 26496610]; RIGI (BioGRID) [PMID 32513696].
PSRC1 interacts with RNASEH2A (IntAct/BioGRID) [PMID 26496610]; S100A9 (BioGRID) [PMID 22939629]; SF3A2 (IntAct/BioGRID) [PMID 30021884]; SH3KBP1 (BioGRID) [PMID 19531213]; SRGN (IntAct/BioGRID) [PMID 21900206]; TRIM36 (BioGRID) [PMID 34079125]; XPO1 (BioGRID) [PMID 26673895]; ZRANB1 (BioGRID) [PMID 35944360].